Foot-and-mouth disease virus A/ORS/75/88: curated Gene Ontology annotations
Source: UniProt-GOA
Evidence codes: EXP inferred from experiment

symbiont-mediated suppression of host translation initiation (biological process, GO:0039606)
- L (Peptidase C28 domain-containing protein): involved in, EXP PMID:2845152
